Cell type: Enteroendocrine cells, Intestine
Species: Mus musculus
Database: singleCellBase
Papers: Self-organization and symmetry breaking in intestinal organoid development | Ketone body signaling mediates intestinal stem cell homeostasis and adaptation to diet | Phenotypic landscape of intestinal organoid regeneration
Tissue: Intestine

Markers, PMID 31019299 (1):
Sst

Markers, PMID 31442404 (5):
Cck Chgb Gip Neurod1 Sct

Markers, PMID 33029001 (5):
- Chga (chromogranin A)
- Chgb (chromogranin B)
- Neurog3 (neurogenin 3)
- Tac1 (tachykinin 1)
- Tph1 (tryptophan hydroxylase 1)
